# RP11-229P13.20

Organism: Homo sapiens
Source: miEAA, NPInter mature

microRNAs (1):
- hsa-miR-106a-3p
